# MTF1 (metal regulatory transcription factor 1)

Organism: Homo sapiens
Source: DoRothEA, low-confidence levels D and E
Confidence scale: A (highest, curated) to E (lowest, predicted from motifs or co-expression)

Confidence E, positive mode of regulation (1431):
AAGAB, AASDH, ABCA13, ABCA7, ABCB9, ABCF1, ABCF2, ABHD13, ABHD3, ABHD5, ABRAXAS2, ACAP3, ACBD3, ACO1, ACOT4, ACOX1, ACSL3, ACTL6A, ACTR1B, ACTR2, ACTR8, ACTRT3, ACVR1B, ADAM17, ADAM8,
ADAMTS13, ADAT1, ADCYAP1R1, ADGRE5, ADGRF3, ADGRV1, ADI1, ADIPOR1, ADIPOR2, ADO, ADORA3, AFAP1, AGGF1, AGL, AGO2, AGPAT3, AGPAT5, AHCYL1, AHSA1, AIF1, AKAP7, AKAP8, AKIRIN1, AKNA, ALDH1L2,
ALG11, ALKBH4, ALOX15, ALPK3, AMFR, AMMECR1L, ANKFN1, ANKIB1, ANKMY2, ANKRD17, ANKRD24, ANKRD30BL, ANKRD34B, ANKRD40, ANKRD52, ANKS3, AP1G1, AP3M1, AP5B1, APC, APOBEC4, ARCN1, AREL1, ARF3, ARF6,
ARFGEF1, ARHGAP10, ARHGAP26, ARHGAP6, ARHGEF39, ARID1A, ARK2C, ARL2BP, ARL8B, ARMCX3, ARPC1A, ART3, ARVCF, ASB5, ASB7, ASH1L, ASTN2, ASXL2, ATG101, ATMIN, ATOX1, ATP11A, ATP11B, ATP1A1, ATP2A1,
ATP2A2, ATP2A3, ATP4A, ATP6V0A2, ATP6V1A, ATP6V1B2, ATP8B3, ATRIP, ATXN1L, ATXN7L1, ATXN7L3, ATXN7L3B, AVIL, B4GALT5, BAG5, BAHD1, BAIAP2, BAIAP3, BAZ1A, BAZ1B, BCKDHA, BCL2L2, BCL3, BCOR, BDH2,
BECN1, BEND3, BEND6, BEND7, BFSP1, BFSP2, BLTP2, BMP2, BMP4, BMS1, BNC2, BPIFA2, BRAP, BRMS1, BRPF1, BRPF3, BSN, BTBD10, BTBD7, BUD13, BZW1, C10orf55, C15orf61, C16orf86, C18orf32,
C1orf116, C1QBP, C3orf70, C3orf80, C5orf22, C5orf47, C6orf120, C6orf47, C6orf62, CAB39, CABIN1, CALCA, CAMK1, CAMK2A, CAMSAP1, CANT1, CAP1, CAPZA1, CARD14, CASK, CATSPERG, CBL, CBLL1, CCDC117, CCDC177,
CCDC3, CCDC47, CCDC85A, CCN1, CCNA1, CCNJ, CCNK, CCNT1, CCNT2, CCT2, CCT3, CCT4, CCT5, CCT6A, CD200, CD207, CD79B, CD81, CDC42, CDC42BPB, CDK12, CDK15, CDKN2B, CDV3, CEBPZ,
CEBPZOS, CENPBD1P, CENPC, CEP104, CEP192, CEP76, CERK, CERT1, CFAP99, CGREF1, CHAMP1, CHD2, CHD6, CHD8, CHMP7, CHP1, CHRNA3, CHST8, CHSY1, CHUK, CIMIP2B, CIRBP, CLCN1, CLCN3, CLCNKB,
CLDN17, CLDN2, CLDN7, CLK2, CLOCK, CLP1, CLPTM1, CLSPN, CLTB, CLTC, CMTM6, CNBP, CNGB1, CNIH4, CNKSR3, CNOT1, CNOT11, CNTF, CNTRL, COA7, COCH, COL12A1, COMP, COPA, COPZ2,
COQ10A, COX4I2, COXFA4L2, COXFA4L3, CPD, CPEB1, CPM, CPNE3, CPNE5, CPSF2, CR1, CREB1, CRK, CRKL, CSE1L, CSNK1A1, CSNK1G1, CSNK2A1, CSRNP1, CSRNP2, CSRP1, CSTF2T, CTCF, CTNNB1, CTR9,
CTSV, CUL3, CYB561D1, CYLD, CYP24A1, CZIB, DAB2, DACT3, DAGLB, DCAF1, DCAF10, DCAF11, DCAF12, DCAF7, DCP1A, DCTN5, DDX21, DDX23, DDX3X, DDX52, DDX6, DEFB115, DERL1, DFFA, DGAT1,
DHRS1, DHRS12, DHX33, DHX8, DHX9, DIP2B, DIXDC1, DLAT, DNAAF2, DNAAF4, DNAAF8, DNAH17, DNAH2, DNAJA1, DNAJB11, DNAJB8, DNAJC14, DNAJC16, DNAJC21, DNAJC5, DNTTIP2, DOK7, DPH3, DPY19L2, DRC8,
DRGX, DST, DSTN, DSTYK, DTL, DTX2, DVL1, DYNC1H1, DYNC1LI2, EAF1, EDEM3, EEF1D, EFCAB12, EFCAB14, EFCAB5, EFCAB6, EFL1, EFR3B, EHMT1, EI24, EIF1AD, EIF2S1, EIF3A, EIF3J, EIF4E2,
EIF4G1, EIF4G2, EIF5A, ELK1, ELOA, ELOA2, ELOVL1, ELP3, EMC1, EMC3, ENAH, ENDOD1, ENO3, ENPP3, ENTPD7, EP300, EPRS1, ERC1, ERCC4, ERI1, ERLIN1, ESF1, ESPN, ESR1, ETF1,
ETV3, ETV4, EVA1A, EXD3, EXOC8, EXTL3, EYA3, F5, FADS1, FAF2, FAM120A, FAM135B, FAM156A, FAM156B, FAM168B, FAM193B, FAM194C, FAM209B, FAM222B, FAM234A, FAM234B, FAM236B, FAM240A, FASN, FASTKD5,
FBXL18, FBXL5, FBXO15, FBXO25, FBXO28, FBXO31, FBXO32, FBXO41, FBXO45, FBXW11, FCAR, FCF1, FDFT1, FDPS, FGD3, FGF16, FGF18, FGF3, FGF8, FGR, FICD, FIGN, FITM2, FKBP4, FMC1,
FMC1-LUC7L2, FMN1, FMNL3, FOXN1, FOXO4, FPR1, FPR2, FREM3, FRMD3, FTSJ3, FXYD1, FZD6, G3BP1, GALR3, GAPVD1, GART, GATA2, GATC, GBA1, GCAT, GCC1, GCLC, GCN1, GEMIN5, GFOD1,
GFOD2, GFRA4, GGACT, GGCX, GID4, GID8, GIMAP4, GJB3, GLYR1, GMEB1, GMPR, GNAI3, GNE, GNG10, GNG5, GNL3L, GNPNAT1, GOLGA4, GOSR1, GPAT2, GPATCH11, GPATCH2, GPATCH3, GPATCH4, GPC3,
GPER1, GPN1, GPR107, GPR20, GPR75, GPRC5B, GRIK4, GRM5, GRM8, GRPEL2, GSAP, GSKIP, GSPT1, GSR, GSTM3, GTF2E1, GTF3C4, GTPBP4, GZF1, H2AC11, H2AC12, H2AC15, H2AC16, H2AC25, H2AC4,
H2AC6, H2AC8, H2AZ2, H2BC11, H2BC12, H2BC15, H2BC26, H2BC5, HAPSTR1, HAUS2, HAUS4, HCCS, HCFC1, HDAC4, HEATR1, HECTD1, HERC2, HEY1, HIF1AN, HIPK1, HIPK2, HMGA1, HMGCR, HMGN4, HNRNPC,
HNRNPF, HNRNPK, HNRNPU, HOXC13, HOXC4, HOXC5, HOXC6, HPCAL1, HPS5, HSPA4, HSPH1, HUWE1, HYAL1, HYOU1, ICAM2, ICE1, IDE, IFT122, IFT140, IFT52, IGF2R, IGFL4, IK, IL15RA, IL1RAPL2,
INCENP, INIP, INPP5B, INSIG1, INSM1, INSR, INTS7, IP6K1, IPCEF1, IPO13, IPO7, IPPK, IQGAP2, IRF4, IRF8, ISCU, ISG20L2, ITGA6, ITGAM, ITPKB, ITPRIPL2, ITSN1, KALRN, KAZN, KCNC4,
KCNJ4, KCNQ3, KCTD11, KCTD20, KCTD5, KDM1B, KDM2B, KHSRP, KIAA0232, KIAA0586, KIAA0930, KIAA1586, KIAA2012, KIF2A, KIF3B, KLF3, KLHDC10, KLHL12, KLHL18, KLHL2, KLHL21, KLHL8, KMT2B, KPNA2, KPNA3,
KPNA6, KPNB1, KRIT1, KRT17, KRTCAP3, LARP1, LCE1E, LCK, LCMT2, LCN1, LCP1, LDLRAD1, LETM1, LHPP, LHX1, LILRA1, LINC02693, LINGO1, LLPH, LMBR1, LMF1, LMO4, LMTK1, LMTK2, LPIN1,
LRCOL1, LRFN4, LRIF1, LRRC37B, LRRC57, LRRC8A, LRRN2, LSG1, LSM10, LSM12, LSM14A, LSM6, LTBP1, LUZP1, LY6E, LYAR, LYRM9, MACROH2A1, MAEA, MAFG, MAGOH, MAN2A2, MAOB, MAP3K14, MAPK12,
MAPK14, MAPK1IP1L, MAPK8IP2, MAPRE1, MAPRE2, MARK3, MARS2, MAST4, MAVS, MCAT, MCF2L, MCL1, MCM4, MCMBP, MCRIP2, MDN1, ME3, MED1, MED13, MED23, MED24, MED31, MED8, MEGF9, MEIS2,
MESD, MEST, METAP1, METRNL, METTL13, METTL2A, MFAP1, MFAP3, MGAM2, MGAT5B, MGLL, MGMT, MGST3, MIA2, MIA3, MICALL1, MIEF1, MIER1, MINAR2, MIOS, MLEC, MLX, MMP25, MOB1A, MOGAT2,
MON1B, MPHOSPH9, MPP1, MRFAP1, MRPL42, MRPL50, MRPL55, MRPS10, MRTFB, MS4A4A, MSANTD4, MT1A, MT1B, MT1E, MT1F, MT1G, MT1H, MT1M, MT1X, MT2A, MT4, MTA2, MTAP, MTCH2, MTDH,
MTMR9, MTOR, MTPN, MTRF1L, MTRFR, MTRR, MTSS1, MVB12A, MVP, MYD88, MYLK2, MYO7B, MZT2A, MZT2B, N4BP1, NAA50, NADK, NANP, NARF, NBL1, NCALD, NCOA4, NCOA5, NCOA6, NCOR1,
NDST1, NDUFAB1, NDUFAF8, NDUFB8, NEK4, NENF, NEURL3, NF2, NFATC3, NFATC4, NFIC, NFKB1, NFYC, NIBAN2, NIFK, NIP7, NIPA2, NIPAL3, NKAIN2, NKAPD1, NKD1, NKX6-2, NLE1, NLN, NME3,
NMT1, NOL11, NOLC1, NOMO2, NOP9, NOTCH2, NOTUM, NOX4, NOXA1, NPL, NRARP, NRAS, NRBF2, NRBP2, NREP, NRF1, NSD1, NUCLEOLIN, NUDT15, NUDT16L1, NUP133, NUP50, NUP98, NUS1, ODF1,
ODF2, OGFOD1, OGFOD2, OPA3, OR2V2, ORC1, OSBPL11, OSBPL1A, OTUD1, OVCH2, OXSR1, PAK2, PALS2, PANK2, PAPLN, PARG, PARP1, PATZ1, PAXIP1, PBRM1, PCBP1, PCBP4, PCDH1, PCDHA7, PCDHAC1,
PCED1B, PCYT1A, PDCD11, PDE12, PDE4A, PDE8A, PDPK1, PDSS2, PDZD8, PER1, PEX26, PEX39, PGAM5, PGAP6, PGF, PGM2, PHACTR4, PHAF1, PHAX, PHF19, PHF23, PHF24, PHOX2A, PHPT1, PHYHIP,
PHYKPL, PI4KA, PIGN, PIGS, PIK3C3, PITPNA, PLAA, PLAGL2, PLEKHG4, PLEKHH1, PLEKHM1, PLPP2, PLPPR2, PLS1, PLXNA1, PMF1, PNMA5, PNPLA8, POGK, POLK, POLM, POLR1B, POLR2B, POLR2D, POLR3D,
POMGNT1, POMK, POP1, POP5, PORCN, POU2F1, POU4F2, PPARGC1B, PPAT, PPFIBP2, PPIA, PPIAL4A, PPIAL4C, PPIAL4F, PPIAL4G, PPM1G, PPM1M, PPP1R15B, PPP1R3D, PPP1R8, PPP2R2A, PPP2R2D, PPP2R5E, PPP4R1, PPP6R3,
PRCC, PRDM4, PRDX1, PRELID3B, PRKACA, PRKAR1A, PRKAR2A, PRKCE, PRKDC, PRLH, PRLR, PRMT5, PRMT7, PRNP, PROSER1, PRPF4, PRPF8, PRR11, PRR14L, PRRC2C, PRXL2B, PSD4, PSEN1, PSMB5, PSMB7,
PSMC1, PSMC3, PSMC3IP, PSMD1, PSMD11, PSME3, PSTPIP1, PTAFR, PTDSS1, PUDP, PURB, PUS3, PYGB, PYGL, QPCT, QTRT2, RAB10, RAB11A, RAB11FIP1, RAB14, RAB19, RAB1A, RAB28, RAB35, RAB37,
RAB3D, RAB40C, RAB5B, RAB7A, RAB8A, RABEPK, RABGEF1, RABIF, RAD23B, RALA, RALB, RALGAPB, RAN, RANBP2, RANBP3, RANBP9, RANGRF, RAPGEFL1, RASL10B, RAVER1, RBBP5, RBM12, RBM15B, RBM24, RBMXL1,
RBMY1F, RCC1, RCOR1, RD3, REM2, RERE, RET, RFC3, RFFL, RFWD3, RGP1, RGS16, RGS2, RHOA, RHOBTB3, RHOH, RHOT2, RIBC1, RIMOC1, RIMS3, RIOK1, RIOK2, RIT1, RMC1, RMND5A,
RNASEH1, RNASET2, RNF157, RNF169, RNF213, RNF220, RNF40, RNF41, RNF6, RP2, RPL7L1, RPRD1B, RPS16, RRP15, RRP1B, RSL1D1, RTF1, RTL6, RUFY1, RUNDC1, RUNX1, RUNX2, RXRA, RXRG, S100A11,
SAMD11, SART3, SBNO1, SCN11A, SCN7A, SCNN1D, SCX, SDAD1, SDE2, SEC23B, SEC24A, SEC24C, SEC31A, SEC63, SELENOO, SEMA4B, SEMA4D, SENP1, SENP2, SEPTIN14, SERBP1, SETBP1, SETD7, SETX, SF3A1,
SF3B3, SFMBT2, SFT2D2, SFTA3, SFXN5, SGO2, SH2B1, SH2D3C, SHC1, SHCBP1L, SHISA6, SHOC2, SIGLEC12, SIKE1, SIM2, SKIL, SLAIN2, SLC1A7, SLC25A22, SLC25A44, SLC26A2, SLC2A4RG, SLC30A1, SLC30A2, SLC30A5,
SLC31A1, SLC35B4, SLC35E1, SLC35F4, SLC35F6, SLC39A10, SLC39A14, SLC39A4, SLC39A8, SLC39A9, SLC49A3, SLC61A1, SLC67A2, SLC6A1, SLC71A2, SLC9A5, SLC9D1, SLMAP, SMAP1, SMC1A, SMC2, SMC3, SMCR8, SMG1, SMG7,
SMG8, SMIM13, SMU1, SNAP29, SNCB, SNIP1, SNRNP25, SNURF, SNX1, SNX11, SNX18, SNX19, SNX27, SNX7, SOCS2, SOCS4, SOCS6, SOCS7, SOD1, SON, SORBS3, SOWAHC, SP1, SPACA3, SPAG7,
SPATA2, SPATA7, SPG21, SPIRE1, SPOCK1, SPRING1, SPRTN, SPTLC1, SPTLC2, SPTY2D1, SRCAP, SRFBP1, SRGAP1, SRP68, SRPK1, SSH1, STARD7, STAT3, STAU2, STEAP3, STIP1, STK33, STPG3, STRIP2, STS,
STT3B, SUCLA2, SUPT16H, SYCE1L, SYCN, SYNCRIP, SYNGR3, SYNJ1, SYNPO, SYT8, SZRD1, TAB1, TACC2, TADA2B, TAF2, TAF3, TAF6, TAGAP, TAL1, TANGO2, TARS1, TASOR2, TBC1D14, TBC1D22A, TBC1D5,
TBCCD1, TBL2, TCAP, TCEA2, TCEAL8, TCEAL9, TCF20, TCF25, TCF7, TCF7L2, TCP1, TCP11L1, TCTN3, TEPSIN, TET3, TEX261, TEX44, TFAM, TFIP11, TGIF2LX, TGIF2LY, TGOLN2, TGS1, THAP1, THAP7,
THEMIS2, THPO, THRAP3, THUMPD3, TIE1, TIGD5, TIMM21, TINF2, TM9SF1, TMBIM1, TMBIM6, TMCC2, TMED2, TMED5, TMEM116, TMEM127, TMEM154, TMEM164, TMEM167A, TMEM183A, TMEM184C, TMEM185B, TMEM240, TMEM250, TMEM33,
TMEM50B, TMEM63C, TMEM91, TMOD3, TMPPE, TMPRSS3, TNFAIP8, TNK2, TNNT2, TNNT3, TNPO3, TNR, TOP1, TOR1A, TOR1B, TOX2, TP53RK, TP73, TPD52, TPR, TRAF2, TRAM2, TRAPPC10, TRAPPC13, TRIM23,
TRIM32, TRIM34, TRIM35, TRIM44, TRIM47, TRIP11, TRIP12, TRMT10C, TRMT6, TRPV2, TSLIG3A, TSN, TSPAN14, TSR1, TTI2, TTLL10, TTLL12, TTPAL, TUBA1C, TUBGCP6, TUT7, TVP23B, TWNK, TXLNA, TXNDC9,
TXNRD1, TYW2, UBAP1, UBE2D1, UBE2D3, UBE2J1, UBE2J2, UBE2L3, UBE2N, UBE2Q1, UBE3C, UBE4A, UBIAD1, UBLCP1, UBN1, UBQLN1, UBR7, UBXN2B, UCK1, UCK2, UGGT1, UHMK1, UHRF1, UMPS, UNC119B,
UPK1A, UPK1B, UPRT, URB1, URB2, USB1, USF2, USP1, USP10, USP32, USP35, USP37, USP38, USP42, USP7, USP8, USP9X, UTP11, UTP14A, UTP14C, UTP25, UTP3, VAPB, VAV3, VCF1,
VCPIP1, VEGFA, VHL, VKORC1L1, VMA21, VPS26A, VPS26C, VPS28, VPS35, VPS4B, VRK2, VTA1, VTI1A, VWA5B1, VWA5B2, WAPL, WASF2, WBP2NL, WDCP, WDR12, WDR3, WDR36, WDR43, WDR44, WDR47,
WDR5, WDR82, WDR83OS, WIPF2, WNK2, WSB2, WWC2, XIAP, XPO7, YLPM1, YME1L1, YRDC, YTHDF3, YWHAB, YWHAG, YWHAZ, YY1, ZBED4, ZBTB11, ZBTB24, ZBTB33, ZBTB35, ZBTB39, ZBTB46, ZBTB7A,
ZC3H13, ZC3HAV1, ZCCHC13, ZCCHC3, ZDHHC13, ZDHHC2, ZDHHC20, ZDHHC3, ZDHHC5, ZFP36L1, ZFTA, ZFYVE1, ZHX1, ZIC4, ZKSCAN5, ZMAT2, ZMPSTE24, ZNF140, ZNF146, ZNF200, ZNF235, ZNF25, ZNF264, ZNF28, ZNF281,
ZNF331, ZNF35, ZNF367, ZNF398, ZNF425, ZNF428, ZNF462, ZNF468, ZNF473, ZNF493, ZNF518B, ZNF551, ZNF562, ZNF586, ZNF589, ZNF592, ZNF614, ZNF644, ZNF726, ZNF770, ZNF776, ZNF778, ZNF79, ZNF813, ZNF845,
ZNF846, ZNF853, ZPR1, ZSCAN22, ZSCAN29, ZW10
